# brush border assembly

Organism: Xenopus laevis
Source: Gene Ontology annotations
Aspect: biological process
Evidence codes: IEA electronic annotation

The aggregation, arrangement and bonding together of adjacent microvilli through the formation of Ca(2+)-dependent adhesion links between them, forming a brush border.

Genes annotated directly (1):
- ush1c.S (USH1 protein network component harmonin S homeolog): acts upstream of or within, IEA

Identifier: GO:1904970
Synonyms: brush border formation
Parent terms: is a cellular component assembly
